# CD8+ naive T-cells

Organism: Homo sapiens
Source: xCell

Signature 1 from HPCA (62):
JOSD1, HTR1B, MOGAT2, MS4A5, CCR8, DDX24, SMR3B, GPR52, C19orf53, SMCP, RPP38, BUD31, OMG, JMJD6, H4C6, RRP8, SS18L2, LUZP4, HAUS3, HIGD2A, BCAS2, TNKS2, NGDN, SKI, CD8A,
GDAP2, FXYD7, GPR15, BLTP1, COX4I1, MED31, TPP2, SETD2, CDK5RAP1, NDUFA1, CGRRF1, ZNHIT3, LIN28A, COXFA4, CWF19L1, H3C1, GJB4, NDUFS5, EEF1D, SLC35E1, CCDC87, CA14, PCIF1, PSG11, MYL1,
SEM1, IL21R, CD8B, BTNL8, SLC17A4, AMBN, RNF7, SON, NKTR, RRH, RNMT, USP36

Signature 2 from HPCA (28):
- CGRRF1 (cell growth regulator with ring finger domain 1)
- MS4A5 (membrane spanning 4-domains A5)
- GPR15 (G protein-coupled receptor 15)
- NDUFS5 (NADH:ubiquinone oxidoreductase subunit S5)
- SON (SON DNA and RNA binding protein)
- RRP8 (ribosomal RNA processing 8)
- PCIF1 (phosphorylated CTD interacting factor 1)
- HAUS3 (HAUS augmin like complex subunit 3)
- CD8B (CD8 subunit beta)
- TNKS2 (tankyrase 2)
- PSG11 (pregnancy specific beta-1-glycoprotein 11)
- H3C1 (H3 clustered histone 1)
- NGDN (neuroguidin)
- CD8A (CD8 subunit alpha)
- SKI (SKI proto-oncogene)
- MED31 (mediator complex subunit 31)
- SETD2 (SET domain containing 2, histone lysine methyltransferase)
- COXFA4 (cytochrome c oxidase associated subunit FA4)
- GPR52 (G protein-coupled receptor 52)
- LIN28A (lin-28 RNA binding posttranscriptional regulator A)
- DDX24 (DEAD-box helicase 24)
- EEF1D (eukaryotic translation elongation factor 1 delta)
- CDK5RAP1 (CDK5RAP1 mitochondrial tRNA methylthiotransferase)
- MYL1 (myosin light chain 1)
- BUD31 (BUD31 spliceosome associated protein)
- SS18L2 (SS18 like 2)
- C19orf53 (chromosome 19 open reading frame 53)
- ZNHIT3 (zinc finger HIT-type containing 3)

Signature 3 from HPCA (29):
CA14 LIN28A CD8B CILP C19orf53 RFX2 FXYD7 CD8A MYL1 EEF1D HAUS3 PSG11 H3C1 GJB4 GPR52 COXFA4 IL21R GPR15 NGDN MS4A5 DDX24 SLC17A4 MED31 SETD2 KRT1
SKI NDUFS5 JMJD6 TNKS2
